Organism: Sus scrofa
Source: Gene Ontology annotations
Aspect: molecular function
Evidence codes: IEA electronic annotation

Genes annotated directly (1):
- TPK1 (thiamin pyrophosphokinase 1): enables, IEA

GO term: UTP thiamine diphosphokinase activity
Catalysis of the reaction: UTP + thiamine = UMP + thiamine diphosphate.
Identifier: GO:0141200
Parent terms: is a diphosphotransferase activity
